Organism: Homo sapiens
Source: miEAA, HMDD precursor

microRNAs (8):
hsa-mir-210, hsa-mir-33a, hsa-mir-181a-2, hsa-mir-15a, hsa-mir-106b, hsa-mir-144, hsa-mir-29a, hsa-mir-214

microRNA set: Mitochondrial Metabolism Disease
